Organism: Homo sapiens
Source: miEAA, miRTarBase mature

microRNAs (1):
hsa-miR-331-3p

microRNA set: VPS11
